Organism: Drosophila melanogaster
Source: GTRD 18.06
Method: at least one ChIP-seq meta-cluster of the factor in the promoter, -1000 to +100 bp from the transcription start site

Bound genes (312):
Ac78C, Acbp1, Acsf2, Adck1, Adk2, Alg3, amon, Arl1, asRNA:CR43964, asRNA:CR44512, asRNA:CR45928, asRNA:CR46005, Atat, bbx, BCAS2, Bdp1, bgcn, Boot, Brf, brm, bves, CAH3, CenG1A, CG10165, CG10413,
CG10600, CG11050, CG11151, CG11309, CG11857, CG12194, CG12299, CG12643, CG1275, CG12929, CG12935, CG13016, CG13018, CG13390, CG13501, CG13896, CG13921, CG14100, CG14434, CG14762, CG14965, CG15390, CG15747, CG1607, CG1635,
CG17271, CG17294, CG17778, CG17896, CG1792, CG1827, CG18549, CG18622, CG18809, CG1888, CG2608, CG2811, CG2993, CG3009, CG3104, CG31174, CG31431, CG31789, CG32176, CG33169, CG33170, CG3337, CG33792, CG33932, CG34126,
CG3437, CG3552, CG3609, CG3698, CG4294, CG4496, CG4586, CG5098, CG5112, CG5611, CG5757, CG5805, CG6565, CG6833, CG6966, CG7130, CG7379, CG7601, CG7632, CG7737, CG7841, CG8079, CG8132, CG8320, CG8360,
CG8372, CG8892, CG9147, chb, Chchd2, CHMP2B, Chro, CIA30, Ciao1, Cnx99A, Coq4, COX6B, cpo, dco, dnc, Dp, Dph4, Dpit47, DUBAI, Dus2, E23, eEF1alpha1, eEF1gamma, eEF5, eIF1,
eIF2Bbeta, eIF6, Elp5, EMC6, Ent2, Ets96B, FBgn0028336, FBgn0036999, FBgn0260441, Fbw5, Fbxl4, Fem-1, Fer1HCH, Fer2LCH, Fkbp14, frc, Fsn, Gapdh2, GatA, gish, Gnpat, goe, Gpat4, Gprk2, gro,
GstE13, Hexo2, HmgZ, Hmt4-20, Hpf1, HPS1, Hr96, Hrd3, Hsp27, Hsp83, htk, InR, Ip259, Kah, l(1)G0320, l(2)gd1, larp, Lk6, lncRNA:CR31044, lncRNA:CR31840, lncRNA:CR42794, lncRNA:CR44092, lncRNA:CR44619, lncRNA:CR44810, lncRNA:CR45643,
Lon, mars, mask, Mcm2, MED30, MFS15, mir-308, mir-4981, Mnat9, moody, mRpL41, mRpS23, mrt, msn, Msp300, Mtl, mts, muskelin, Mybbp1A, MYPT-75D, Nacalpha, NaCP60E, ND-ASHI, nebu, Nelf-A,
Nelf-E, Ns2, Nup37, nxf4, Oatp30B, P5cr, Pal1, PAPLA1, Pdrg1, Pex11ab, ph-p, phr6-4, Pi3K21B, Piezo, PIG-F, PNPase, Polr2F, POSH, ppk29, Ptpmeg2, PTPMT1, px, RabGGTa, Rack1, Rbsn-5,
rdgC, Regnase-1, Reps, REPTOR, Rev1, Ripalpha, RluA-1, Rme-8, RPA1, RpL13A, RpL14, RpL23A, RpL24, RpL27, RpL28, RpL30, RpL31, RpL34b, RpL36, RpL37A, RpL4, RpL41, RpL7, RpL8, RpLP0,
Rpp20, RpS15Aa, RpS16, RpS20, RpS21, RpS23, RpS27, RpS27A, RpS28b, RpS4, RpS5a, Rtnl1, sds22, Sema1a, Setd3, sgll, Shc, shop, SkpA, Smg5, snoRNA:Me28S-A2113, snoRNA:Me28S-A774a, snoRNA:Me28S-A774b, snoRNA:Me28S-A982a, snoRNA:Me28S-G2173,
snoRNA:Me28S-G3255a, snoRNA:Me28S-U2134a, snoRNA:Me28S-U2134b, snoRNA:Or-aca5, snoRNA:Or-CD11a, snoRNA:Or-CD11b, snoRNA:Or-CD11c, snoRNA:Psi18S-1295, snoRNA:Psi28S-1175a, snoRNA:Psi28S-2562, snoRNA:Psi28S-2949, snoRNA:Psi28S-3327a, snoRNA:U49:66Da, snoRNA:U49:66Db, Snx3, Sox14, sp3, Spase22-23, Spec2, Sry-delta, Ssl1, Stt3A, tank, Tcs5, TfIIA-S,
Tmem18, Tob, Trmt6, tRNA:Asp-GTC-1-4, tzn, Ugalt, Uhg4, Vha16-5, Vha55, yki, yps, Z600

Factor: emc (extra macrochaetae)
